# abnormal manchette disassembly

Organism: Mus musculus
Source: Mouse Genome Informatics, Mammalian Phenotype annotations of single-gene genotypes

any anomaly in the disaggregation of a manchette into its constituent components

Genes whose perturbation gives this phenotype (6):
- Agbl5 (ATP/GTP binding protein-like 5): Agbl5<tm1.2Ics>/Agbl5<tm1.2Ics> PMID:30635446
- Katnal2 (katanin p60 subunit A-like 2): Katnal2<m1Anu>/Katnal2<m1Anu> PMID:29136647
- Katnb1 (katanin p80 (WD40-containing) subunit B 1): Katnb1<taily>/Katnb1<taily> PMID:22654669
- Rsph6a (radial spoke head 6 homolog A (Chlamydomonas)): Rsph6a<em1Osb>/Rsph6a<em1Osb> PMID:30185526
- Spast (spastin): Spast<tm1a(KOMP)Wtsi>/Spast<tm1a(KOMP)Wtsi> PMID:36971361
- Wdr62 (WD repeat domain 62): Wdr62<tm3a(EUCOMM)Hmgu>/Wdr62<tm3a(EUCOMM)Hmgu> PMID:34059773

Identifier: MP:0031375
Parent terms: is a abnormal spermiogenesis; is a abnormal manchette morphology
